Gene set: Central medial nucleus of the thalamus
Species: Mus musculus (genes given as human orthologs)
Database: Harmonizome dataset Allen Brain Atlas Adult Mouse Brain Tissue Gene Expression Profiles
Set type: tissue
Association: gene-tissue associations by differential expression of gene across tissues
Measurement: gene expression by in situ hybridization

High expression (785):
OGG1, TLN2, TNFSF18, BMERB1, HDAC9, PGK2, GCAT, GC, TECTA, NEURL2, LYPD8, SPG7, CTLA4, SLC22A16, UROS, CCL4, SCGB1A1, OXSR1, IL12A, IBSP, EFL1, MS4A8, EPB41L4B, UNC80, SLC39A8,
SLC29A1, PTK6, ABHD16B, EPHA1, UBR7, TOX, OPRM1, MAGEE2, OR14J1, LRRC71, SUCO, SYT8, TTC19, CDAN1, STARD6, BLOC1S1, COL12A1, EXOC1, CRYL1, GGPS1, REST, BIRC3, MRPS28, SNUPN, FLNB,
PIK3C3, PARD6B, POLR1F, CREG1, CACNA1B, CIB3, TOX3, ZNF423, RHOC, SHC1, LRRC8B, C4orf50, BBX, PKMYT1, ARHGEF5, AKR1E2, ALK, PAXX, ANAPC7, PGLYRP3, SLC26A9, TLK2, GPR153, CCDC116, MLYCD,
L1CAM, PCDHA3, TRMT10C, ANKRD34C, ILDR1, CACNB2, BNIP1, ARHGAP6, LSM1, CENPK, PEMT, PCDHA11, TMEM8B, ZMYND19, ZNF428, POLK, IFNB1, PTP4A3, CACNG4, EQTN, ILK, BLVRB, RAB3C, ADGRA1, CPXCR1,
AGFG1, C1orf210, SLF1, MTHFS, RNFT2, MEPE, ADGRL3, MCUB, TRAF4, HRH3, HJV, TSPAN4, PARD6A, DCSTAMP, CEACAM20, CYB561D1, FAM217B, TMEM236, ALPI, PRDX4, PCK2, ZBTB10, GABRA3, AP2A2, ZNF579,
TRPM6, MRGBP, GJB3, CIMAP2, PMVK, AGRN, UBQLNL, GSS, EGR4, MAOB, CRYBG1, VPS72, TEX47, RASL11A, GPATCH8, ITGA2, YIPF7, TMEM150A, MARCO, RAD50, C1orf54, MAN2B2, AGR3, CRYBB3, CD72,
MRGPRD, IL4R, METTL8, ASB9, SNX31, PPARGC1A, NTNG1, KLF6, RREB1, GABBR2, TENT5D, PLCE1, SLC13A2, GPAT2, NEB, NOTCH4, CCDC136, NPHS1, ATOSB, FMO2, ATAD5, ACOT13, HPX, ZNF595, MED11,
ESYT2, RETREG1, ETS1, TIMP3, INPP5D, WDR64, SHISA9, NECAB1, NANOS1, DPYD, GUSB, TGFB1, DYNC1LI1, SPSB3, STAG1, CRB1, IGSF5, GALK2, PAMR1, MAP3K14, CLMN, HEMGN, XYLT2, PRKCH, IRX4,
DDX28, SUB1, EPB41L4A, SERPINB2, BMAL1, IFITM3, DIXDC1, KCNJ12, MAST1, TTC5, SLITRK6, MICAL3, ITGA8, CHAF1B, JADE3, HUS1B, ZNF565, ZAP70, NOX4, OXR1, GSTCD, PALM2AKAP2, GLB1L, NHLRC2, TRAF3IP2,
PROCR, TAF1, CENPI, GBX2, PRELID1, LRTM2, PYY, WDR4, CEP152, WDFY4, GRID2IP, ABCC5, ATG4A, AXIN2, RIC1, LCN8, AVPI1, SNX29, CACNA1G, EML1, DKK2, MAPT, SNX7, NIN, ZNF639,
XIRP1, MON1B, SMAD1, ARHGAP19, IFI35, TRPV2, PRKG2, TCF7L2, GDF11, SLC25A37, CCDC134, FFAR2, REM1, HMMR, IQCK, DEDD, TMBIM4, GPC1, CCNC, PLK4, LDHD, UFL1, SH3D19, CHRNB2, C16orf96,
SGIP1, ATAD3A, DCTN1, ATF1, SNTB1, MIF4GD, GHRL, LYPD6, DLGAP5, ATP10A, GBX1, ELF1, RBM27, LAMP3, SETBP1, MYO9A, ENDOU, AJUBA, SCAND1, RFLNB, PTPN3, UBA2, MTX2, HSPH1, MMP20,
RAC2, GSTO2, DDAH1, STX3, GPR4, MED12L, GLT6D1, SYP, ERO1B, SLC17A6, SLC35B1, SPOCK1, FRYL, SLC23A2, POLR2F, VPS52, SFR1, GYS2, PTPN4, NT5DC3, SLC29A2, KCNK4, YBEY, BRD7, ITM2B,
CUZD1, GSTM3, ZFR2, P2RY1, GABRA2, STARD10, ADAMTSL2, TSPEAR, PHKA2, INPP4B, KPNA2, CD3D, WDR45, SYDE2, PPP1R3D, DMXL1, TMEM150C, MICAL2, FGF5, ZFP41, BTLA, SCN3A, TMPO, RSBN1L, LIF,
IYD, PLEKHH2, TPH1, MGAT5B, HAUS1, LEF1, SCAI, MAPK8, KCTD18, DNHD1, AP1S3, FGF16, STX11, SOX2, SLC6A7, PLXDC2, MAGEB18, ADAMTS16, KCTD10, DPYSL5, RBFOX1, ADAM21, SLC17A8, SPTBN1, TKTL1,
SCEL, CEP112, PCDHA7, ZCCHC18, PLEKHG1, IGFBP5, CPNE7, PCDHA4, TRPS1, LBX1, KCNC2, ZNF566, NEU4, CTNNBIP1, TSGA13, ACSM2A, PRPF6, CLEC6A, RCC2, ZNF778, RUNX1, RGS16, TNFRSF10A, UBE2E3, SERPINI2,
IL7R, PLGRKT, SPMAP1, GRK1, CRADD, ABHD12B, RASSF10, RUSC2, PPP4R4, GABRA4, ARL3, STUM, THSD7B, RCSD1, MVD, IL5RA, RNF224, MYO5A, SLC1A5, AKAP13, SUV39H2, CBLN4, EVL, CAPSL, ZNF580,
CNNM3, TMEM131, ZMAT4, GRIK4, IRAG1, UQCC2, CNTN4, PAPPA2, GSTM2, ERCC4, LRIT2, SLC24A3, DYNLT5, BLOC1S2, AFAP1, TP53I13, NUDT14, AKR7A2, SLC35E2B, TUBB3, MUC15, C1QB, AKAP7, ADRA2B, SYN2,
GRM7, CYLD, SPTAN1, ZNF14, PGAM1, GTF2IRD1, IRF8, HOOK1, ZMYND15, DALRD3, GRM2, BMS1, CEMIP2, PPARD, CTNNB1, KAT14, DDHD1, NPB, SEPTIN10, ARHGAP28, RAMP3, FMC1, CNTRL, FCGR2B, DNAJC6,
OSBPL5, PTH1R, ZDHHC22, AGGF1, TRMT1, ZFX, PTPN14, MAU2, GRM1, TRIM17, OR8D4, MYNN, AMOTL1, PDP1, WDR47, EHBP1, ZNF286A, TLCD2, ATF5, NPFF, PDS5A, ELF2, RHOU, SHISAL1, ACVR2B,
OR13A1, MITF, TDRD7, SHOX2, RIMS3, CCDC57, SLC26A3, UPF3B, CLYBL, ADARB1, GML, TCOF1, PDCL3, TMOD2, MEF2A, SERGEF, OR9Q1, IL18RAP, TBL1XR1, TBCK, RC3H1, MYD88, GPR19, WRAP73, GFOD2,
HENMT1, SERPINB4, SP4, STAT4, LONP1, TEKT5, NRN1L, APOL6, PCDHA1, LHFPL2, ENAM, SH3KBP1, NR2E1, ADGRD1, TCEAL7, SLC5A9, CEACAM1, ADAMTS12, COA3, RIMS2, CACNA1C, SAMD5, AMD1, PLIN4, MYCBP,
GRK3, SDHAF3, GPX5, SLC8B1, CNTNAP3, DZIP3, IGFBP7, DPEP2, CD69, FHOD3, HACD4, NXPH1, DOP1A, FGF7, CAPN10, CCAR1, UTS2, ARL14EP, TGDS, GPR50, ABCB10, CYYR1, RGS11, SHC3, POSTN,
B3GNT7, MMGT1, SEMA4C, GCKR, ZBTB1, OR1L6, TPO, RUFY2, LIPM, CALB1, NEK1, OVGP1, HAUS6, CLDN14, GPALPP1, GDPD5, ATG5, SIK3, HTT, ADAMTS15, LTN1, STOX2, AVPR1A, GJD4, RORA,
ZSCAN29, INTS3, DNAI3, SLC4A3, GLCE, SMAD2, IL1RAP, TLR9, FANCD2OS, PGAP1, MEIG1, QPCTL, HERC2, ALG6, LMAN1L, RAPSN, VANGL1, INPP5A, AGBL3, MB21D2, FAM161A, SLCO1A2, PROX1, PLCB4, NKAPD1,
TM4SF20, CAMK2D, SART1, FAM20A, NHEJ1, TOGARAM2, NSF, SRGAP1, C11orf87, CERT1, MARCHF9, SH2D6, MICB, GLI1, SLITRK3, CEP68, ZNF804A, SAXO6, NLRC3, NDP, NMNAT2, LOC100505767, JAM2, SRPX2, PCSK9,
CLN6, ZNF616, CYREN, CHST10, TRAIP, CFAP157, CLASP2, MYT1L, MAP3K8, ICAM1, TRARG1, TAS2R4, SLC35E4, IFT43, ZNF658, CALHM5, ADH4, MAP3K12, FAR2, MICOS13, TNNT1, TLR1, FZD7, CPSF1, PCDHA9,
ITGAX, FAM89A, SPTLC2, OR10Q1, GGNBP2, SDK2, REG1B, ITGA5, BNIP2, PANK1, ABCB4, TBC1D25, BCORL1, WNT5B, FRAS1, CFAP161, PSMG1, FGD3, SYT7, SYT9, IZUMO3, KCNA4, FZD10, MLST8, HMBS,
SLC41A2, FGF23, TEKTL1, ICA1L, SAV1, TP53, MUSK, BCL7C, UCP2, GPR151, DCTN4, ERRFI1, CCDC28A, MYO1B, NRIP3, NDRG4, TMEM245, ZNF18, OR6N1, NDC80, CDKL1, SH3BP4, ASPM, GPR12, TMEM258,
AKNAD1, USP35, PRKCD, ST6GALNAC3, TSPAN10, RUNX2, CWC22, NAV2, ZSWIM5, ARID5B, F11R, UMODL1, NCOA5, ROBO1, RORB, AGL, NSMF, MEOX2, UCHL1, TBK1, MAB21L3, ANKRD6, SLC37A1, GRIN2D, GNG2,
NEDD8, RAB4A, MTHFR, SLC16A9, PTBP1, TMEM41A, VWC2, MOB3A, LHFPL6, SPO11, CWH43, DAND5, MFSD1, GPAA1, IK, NUDT18, CNN2, FARP1, CLEC1B, MYSM1, SUSD3, GSC, OTC, FBXO42, C1QTNF7,
ZBTB4, CLPSL2, KDM3B, VSIR, ZNF407, OSBPL3, TEX10, CD274, MALL, CXCL6

Low expression (617):
SPEF2, APOB, SPTY2D1, TTC9B, HSPB2, FOXS1, CBY2, NPPC, DIO3, CNTF, MMP23B, CYB5D2, WDR73, DHDH, TSLIG3A, TMEM37, CLN8, TMEM52B, TUBAL3, ZFAND4, PKIG, NKAP, SLC19A2, SLC30A8, LEFTY1,
ANKLE1, LRRC66, SCUBE1, SPATC1, APOA4, TFAP2B, PODN, INSM2, FAAP24, TMEM135, IKZF5, A4GNT, SPATA3, TMEM218, SLC7A14, TST, YAE1, NFIB, KRT39, BMP3, TOMM70, SMIM7, CD22, CIITA, CXCR5,
NAPA, GBGT1, SOX14, TVP23A, KLB, SEPTIN6, C8orf33, FUT1, ARFRP1, DMRT2, GARIN5B, PSKH1, C2orf76, MBLAC2, SYNGR4, ERLIN2, STON1, CDH26, RNF207, GCGR, UGP2, BLZF1, RASL11B, PIN4, C2orf80,
SLC22A25, ADAMTS7, WDR27, PRADC1, THRSP, ZBTB25, MST1R, BAZ1A, TMEM178A, KRT34, B4GALT2, SERTAD1, NUFIP2, PADI3, GFY, CYB5R1, LIFR, CCND3, FLNC, OAZ2, FNDC3B, NFXL1, SF3B4, KIFC1, ZC3HC1,
FGB, NEIL3, UNC5A, KCTD19, CAMK2G, RASA3, GSTM5, TRMT13, FAM78A, ABCB6, CD8A, ZNF24, MBD3, HOGA1, KDM5C, OTUD6B, RAPGEF4, ADIPOR1, LCORL, XYLB, NIFK, UBA1, SMARCC1, KLK8, SOX30,
SCG3, RRAS, ING4, SOCS5, CYP4A11, HSPA14, DTD2, LRRN4, PSMD7, PRMT9, MFAP1, PRICKLE3, LXN, NDUFA8, IGFN1, OLFM4, CSAD, PDIA3, YPEL5, SCMH1, NFKBIZ, ALKBH5, HNRNPH2, RPS4Y1, ARV1,
C1orf162, SLC16A2, MRPS6, EPB41L1, ASB10, TMEM140, POLD3, MAPRE1, PFN4, SIGMAR1, TPPP2, LCLAT1, NXN, F13B, PSMB8, DSE, BUB1, ILF2, RAX, PSMD10, CPN1, TAX1BP3, PRELID3A, MOV10L1, SIPA1L1,
QPCT, C3orf62, NQO2, YRDC, EGLN2, DKKL1, CD70, IGF2BP3, POLR2E, GAD1, CCDC126, MMP2, MATN2, ACTC1, AGTR1, BCL9L, RAI2, TOR1B, SLC4A1, G6PC2, CDC20, TIPE2, SVIP, CREG2, CCDC106,
NLRP6, MPPE1, RAB34, ZC3HAV1, EXOC2, CYGB, SCP2, SELENOV, LAMP5, HBP1, IPO11, PIGG, RYR2, COL23A1, GDI2, COL6A1, CCR1, PAPOLA, LCA5L, PRKD2, TM4SF4, PDZK1, TRIML1, CHST15, ZNF567,
ARL14, FILIP1L, GTF3C4, RRP36, ENDOV, MAB21L4, SLC16A14, RBM46, RPS18, AIF1L, CRTAP, MYOC, SSPN, NDUFA12, APOL2, PRR16, DPM2, KCNA7, TBC1D30, LAMTOR1, METTL24, PRKAG3, SLC7A6, DHRS7, PRSS22,
KRT25, PPP2R1B, OXA1L, FREM1, TPP1, SWSAP1, CSRP3, NR6A1, SF3B3, PLEKHG4, BCL2L15, ZBTB35, LZTS2, SLC5A6, CIB1, MMS22L, MRPL24, PRRG1, TNFRSF12A, TFDP2, ROM1, ME3, HMG20B, BCL2L10, DNAJB14,
TAX1BP1, TMEM231, CABP7, GINS4, PNKD, C1QBP, GSE1, TAMM41, CA7, HAT1, PLCZ1, MEX3C, ACY3, NAALADL1, GZMH, RSPO3, RPS20, LYZL4, BCL7B, UBAC1, ZNF282, MYO5B, OR11L1, LRCH4, SRGAP3,
RBM47, CMTM3, LGI2, MIDN, IL11RA, NCR1, TPST2, TSC22D2, PHLDA2, ZIK1, DLGAP2, TMEM213, KLHL15, USB1, FUNDC1, WDR62, SP6, DACT2, NAAA, DMGDH, NEUROD2, NAPRT, COX6B2, YOD1, SEL1L,
CCDC80, RHOQ, ADCY3, DELE1, CPN2, TRH, FEZF2, PFKFB3, NLRX1, HMOX1, LSM4, CCR3, DTX3L, INSR, SLFNL1, METTL13, TEX12, MAX, RNASEH2A, MLEC, CXCL17, ST6GALNAC6, TMEM139, PARPBP, ENPP2,
SCNN1B, TMED9, RCOR1, KLHL27, RAB19, HDAC1, HERPUD2, CSTPP1, GDF9, MFSD8, C15orf61, POFUT4, ETV3, PGAP6, TNFSF12, DUSP29, CCPG1, SERPIND1, TRAPPC2, MDGA1, GDPD1, MAD2L1, SHROOM2, RAB5IF, ELMOD1,
ABHD16A, POLA2, CCDC182, ROR2, ZNF382, DHX38, VGLL4, SLC7A2, PSMD12, HSPB1, SLC30A10, ITIH4, SSC4D, SLC26A6, XPR1, IDO2, CA13, PELP1, ARHGAP15, LAPTM4B, TEX2, CETN1, ACP3, SDCBP, GTF2E2,
RBCK1, HTR3B, SOX6, BATF2, HTR5A, CDV3, KLHL42, IHH, MAPK14, DPF2, BLOC1S3, MED30, APOBEC2, GCM1, ANO9, ZNG1A, TTBK1, CDK2AP1, DNAJB12, ZNF469, SLC9B1, PLAAT3, NPL, ADAMTSL5, CASQ1,
TMTC1, ITPKC, MRPL55, TFRC, FOXRED2, GPN3, LOC728763, UFM1, EIF2AK1, LYRM1, MCEE, VAMP8, MIOS, REN, IL13, NETO2, MBNL3, IRF2, TMEM45A, CAPG, ATP10B, SOST, SMCO2, MOB1B, ARF4,
ZKSCAN1, FAABTP, SDF2L1, SLC10A3, POLR2G, SALL1, IRF2BPL, SGPP1, TEX30, NUP37, FNDC10, CCDC166, TM9SF2, GLTPD2, S100A14, DCUN1D4, PRCP, PRXL2C, DHX29, CLEC12B, ABLIM2, NOTUM, SGCA, CTBP2, AOX1,
OLFML2B, ITIH1, BCL2L11, NUMA1, IGF2BP2, SMARCAL1, SAMD4B, PGM2, BOLA3, GORASP1, C5orf47, TERB1, YIPF1, STN1, MOCOS, FXN, OMD, HES6, TAOK3, COX17, CEP57L1, PSMD1, VSIG4, DVL2, CDH9,
HMCN1, LPCAT2, MROH6, SELENOK, PFDN1, SCRG1, CRY1, NEU2, THAP12, DNAJC12, GFRA4, HTRA1, ELL, RAD17, PXYLP1, C3orf38, PHOSPHO1, GPR6, SMARCE1, SEPHS2, B9D2, CLBA1, SLC25A36, TMEM151B, PHF21A,
USH1C, PSENEN, SLC9A6, GCFC2, SLC28A2, STK32A, TRIM47, BRPF1, FKBP8, UBE2E2, CLIP4, PIK3R1, JAK1, CREM, FAM228A, CDC40, AMER1, UBE2V1, LGSN, EMID1, AZGP1, GORAB, VASN, ACSM3, THOC2,
SSBP2, PTPRE, PSPH, CHMP3, MTMR9, RNF157, SULT2B1, G0S2, SLC4A10, C8orf58, IRAK1, TAS2R14, DMRTA1, PCDHB1, SALL3, ZFAND2B, SNX17, ADCY4, SYTL1, UIMC1, HNF1B, ZNF775, ACP1, PDCD11, SLC9A9,
KPNA7, KCNS3, SKIC3, ZNF672, C8B, HAO1, CCL2, LCK, CFL1, XPOT, GP6, TMC2, MED28, ACSM4, PARM1, MED20, PALMD, STARD13, TMEM59L, TG, HYKK, PKD2, HEPH, CFAP57, NFKBIB,
SOCS4, ATL2, TIRAP, BEST2, LRRC14B, TNNT3, STAB2, WDR13, ARHGAP20, CLEC16A, ITPKA, NDUFV2, KRT76, TFIP11, WDR31, RYK, CPLX4
